Organism: Homo sapiens
Source: Harmonizome dataset InterPro Predicted Protein Domain Annotations
Set type: protein domain
Association: protein-protein domain associations by sequence similarity to domain signatures
Measurement: association by computational motif search

Genes (7):
- CTSD (cathepsin D)
- CTSE (cathepsin E)
- LOC101929842
- PGA4 (pepsinogen A4)
- PGA5 (pepsinogen A5)
- PGC (progastricsin)
- REN (renin)

Gene set: Aspartic peptidase, N-terminal
Link: https://www.ebi.ac.uk/interpro/entry/IPR012848
